Gene list: Lipodystrophy
Species: Homo sapiens
Database: Enrichr library Jensen DISEASES
Set type: genes associated with a disease
Resource: http://diseases.jensenlab.org/

Genes (28):
LMNA, LPIN2, INS, CIDEC, LPIN3, LMNB2, ADIPOQ, PSMB8, BSCL2, ZMPSTE24, LMNB1, LEP, PPARG, PLIN1, TNF, EMD, GHRH, AGPAT2, CAV1, LPIN1, GZMH, RETN, AMPD1, CARTPT, CD4,
SREBF1, CAVIN1, HMGA2
